GO term: double-strand break repair involved in meiotic recombination
Species: Candidozyma auris
Database: Gene Ontology annotations
Description: The repair of double-strand breaks in DNA via homologous and nonhomologous mechanisms to reform a continuous DNA helix that contributes to reciprocal meiotic recombination.
Identifier: GO:1990918
Parent terms: is a double-strand break repair; is a meiotic cell cycle process; part of reciprocal meiotic recombination
Aspect: biological process
Evidence codes: IEA electronic annotation

Genes annotated directly (3):
- B9J08_004166: acts upstream of or within, IEA
- B9J08_005411: acts upstream of or within, IEA
- RAD51 (recombinase RAD51): acts upstream of or within, IEA
